Disease: Wound Infection
Species: Homo sapiens
Database: Rat Genome Database disease ontology annotations
Description: Invasion of a wound by pathogenic microorganisms.
Identifier: DOID:9008861
Synonyms: Wound Infections
Parent terms: is a Bacterial Infections and Mycoses
Child terms with annotated genes: Surgical Wound Infection (1)
Evidence codes: IDA direct assay; ISO sequence orthology

Genes annotated directly (2):
- FGF2 (fibroblast growth factor 2): IDA PMID:16008728
- FOXP3 (forkhead box P3): severity, ISO PMID:22141756

Further genes annotated to more specific terms (1):
- IRAK3 (interleukin 1 receptor associated kinase 3)
